# connexin complex

Organism: Canis lupus familiaris
Source: Gene Ontology annotations
Aspect: cellular component
Evidence codes: IBA biological aspect of ancestor; IDA direct assay; IEA electronic annotation; ISS sequence or structural similarity

An assembly of six molecules of connexin, made in the Golgi apparatus and subsequently transported to the plasma membrane, where docking of two connexons on apposed plasma membranes across the extracellular space forms a gap junction.

Genes annotated directly (3):
- GJA1 (gap junction protein alpha 1): part of, IDA (part of bundle of His; part of cardiac muscle tissue of ventricle; part of cardiac muscle tissue of atrium) PMID:7930207; IEA; IBA; ISS
- GJA5 (gap junction protein alpha 5): part of, IDA (part of bundle of His; part of cardiac muscle tissue of ventricle; part of cardiac muscle tissue of atrium; part of sinoatrial node; part of atrioventricular node) PMID:7930207; IEA; IBA
- GJC1 (gap junction protein gamma 1): part of, IDA (part of bundle of His; part of cardiac muscle tissue of ventricle; part of cardiac muscle tissue of atrium; part of sinoatrial node; part of atrioventricular node) PMID:7930207; IEA; IBA

Genes annotated directly: part of, IEA; IBA (19):
GJB1, GJC3, LOC119868825, GJB4, GJE1, A0A8I3MI75, GJA10, GJB5, GJB7, GJC2, A0A8I3PLU2, GJA3, GJB2, GJB3, GJD2, GJA8, GJA9, GJA4, GJB6

Identifier: GO:0005922
Synonyms: connexon
Parent terms: is a plasma membrane protein complex; part of gap junction
